Relations of Homo sapiens LANCL1 in curated interaction databases, through Pathway Commons

LANCL1 interacts with AAR2 (BioGRID) [PMID 28515276]; ACE2 (BioGRID) [PMID 34709727]; AIFM1 (IntAct/BioGRID) [PMID 29568061]; ALDH16A1 (IntAct/BioGRID) [PMID 26186194, 28514442, 33961781]; APBB1 (IntAct) [PMID 24284412]; ARHGAP21 (BioGRID) [PMID 32203420]; ARHGAP25 (BioGRID) [PMID 32203420]; ATXN3 (BioGRID) [PMID 30455355]; AURKB (IntAct/BioGRID) [PMID 29568061]; BAIAP2L1 (IntAct/BioGRID) [PMID 32296183]; BIRC3 (BioGRID) [PMID 30948266]; BSG (BioGRID) [PMID 34709727]; C2orf76 (BioGRID) [PMID 35831314]; CALCOCO2 (BioGRID) [PMID 33545068]; CANX (IntAct/BioGRID) [PMID 29568061]; CAPZB (BioGRID) [PMID 35271311]; CCNF (BioGRID) [PMID 36114006]; CDC73 (BioGRID) [PMID 27462432]; CFTR (IntAct/BioGRID) [PMID 26618866, 36012204]; CIT (BioGRID) [PMID 31586073]; CLEC4D (BioGRID) [PMID 34709727]; CLEC4E (BioGRID) [PMID 34709727]; CREBBP (HPRD) [PMID 16051665]; CSAG2 (IntAct) [PMID 32761762]; CSAG3 (IntAct) [PMID 32761762].
LANCL1 interacts with CTSL (BioGRID) [PMID 34709727]; CUL3 (IntAct/BioGRID) [PMID 21145461, 35563538]; CYLD (BioGRID) [PMID 31067453]; DERA (IntAct/BioGRID) [PMID 26186194, 28514442, 33961781]; DPP4 (BioGRID) [PMID 34709727]; EFTUD2 (BioGRID) [PMID 28515276]; EGFR (BioGRID) [PMID 24797263]; ENG (IntAct/BioGRID) [PMID 31540324]; EPHA1 (IntAct/BioGRID) [PMID 35384245]; EPHB6 (IntAct/BioGRID) [PMID 35384245]; ERG (BioGRID) [PMID 24591637]; ESR1 (IntAct) [PMID 25604459]; FGD4 (IntAct/BioGRID) [PMID 32203420]; FGFR2 (IntAct/BioGRID) [PMID 35384245]; FIGN (IntAct/BioGRID) [PMID 26186194, 28514442, 33961781]; FLT1 (IntAct/BioGRID) [PMID 35384245]; FLT3 (IntAct/BioGRID) [PMID 35384245]; FOXA1 (BioGRID) [PMID 30572598]; FURIN (BioGRID) [PMID 34709727]; GABARAPL2 (IntAct) [PMID 20562859]; HEXIM1 (BioGRID) [PMID 29845934]; HSCB (IntAct/BioGRID) [PMID 28380382]; HTT (IntAct) [PMID 17500595, 32814053]; IFITM1 (BioGRID) [PMID 34709727]; IFITM3 (BioGRID) [PMID 34709727].
LANCL1 interacts with IFTAP (IntAct) [PMID 35016035]; IPP (IntAct/BioGRID) [PMID 26186194, 28514442, 33961781]; JUN (IntAct) [PMID 25609649]; LMNA (IntAct/BioGRID) [PMID 29568061]; MAPT (IntAct) [PMID 26402096, 32812023, 35063084]; MAX (BIND) [PMID 12808131]; MCM2 (BioGRID) [PMID 25963833]; MCM5 (BioGRID) [PMID 25963833]; MERTK (IntAct/BioGRID) [PMID 35384245]; MYC (BIND/BioGRID) [PMID 12808131, 29467282]; MYO7A (IntAct/BioGRID) [PMID 26186194, 28514442, 33961781]; NR3C1 (BioGRID) [PMID 28611094, 31182584]; NRBP1 (BioGRID) [PMID 33961781]; NRBP2 (BioGRID) [PMID 33961781]; NRP1 (BioGRID) [PMID 34709727]; NTRK1 (BioGRID) [PMID 25921289]; OBSL1 (BioGRID) [PMID 31343991]; OCIAD1 (BioGRID) [PMID 26186194]; PIH1D1 (BioGRID) [PMID 28515276]; PLEKHA4 (BioGRID) [PMID 31091453]; PPT1 (BioGRID) [PMID 26217791]; PRKN (BioGRID) [PMID 35256949]; PRPF8 (BioGRID) [PMID 28515276]; PTPRH (IntAct/BioGRID) [PMID 28330616]; RAB11A (IntAct/BioGRID) [PMID 29568061].
LANCL1 interacts with RAB5A (IntAct/BioGRID) [PMID 29568061]; RAB9A (IntAct/BioGRID) [PMID 29568061]; RECQL4 (BioGRID) [PMID 29229926]; RNF4 (BioGRID) [PMID 29180619]; RNF8 (BioGRID) [PMID 35831895]; SDC3 (BioGRID) [PMID 28330616]; SERPINH1 (BioGRID) [PMID 22939629]; SETD1A (BioGRID) [PMID 31076518]; SIRT1 (BioGRID) [PMID 19343720]; SMARCB1 (IntAct) [PMID 30108113]; SPDL1 (BioGRID) [PMID 30258100]; STK38L (IntAct) [PMID 30108113]; STOM (HPRD) [PMID 9512664]; TAF1 (BIND) [PMID 12808131]; TAGLN (IntAct) [PMID 32774160]; TBC1D32 (BioGRID) [PMID 32060556]; TBC1D9 (IntAct/BioGRID) [PMID 26186194, 28514442, 33961781]; TBC1D9B (IntAct/BioGRID) [PMID 26186194, 28514442, 33961781]; TEK (IntAct/BioGRID) [PMID 35384245]; TET2 (BioGRID) [PMID 29735542]; TGOLN2 (BioGRID) [PMID 35696571]; TMEM106B (BioGRID) [PMID 33545068]; TMPRSS11B (BioGRID) [PMID 34709727]; TMPRSS2 (BioGRID) [PMID 34709727]; TNIP1 (BioGRID) [PMID 36898370].
LANCL1 interacts with TOP3B (BioGRID) [PMID 34709727]; TRIM25 (BioGRID) [PMID 29117863]; TRIM67 (BioGRID) [PMID 36215168]; TSC22D4 (BioGRID) [PMID 33961781]; TULP3 (BioGRID) [PMID 33187986]; UBN2 (IntAct/BioGRID) [PMID 26186194, 28514442, 33961781]; VHL (BioGRID) [PMID 22234250]; XRCC6 (BioGRID) [PMID 35831314]; YWHAZ (IntAct) [PMID 15161933]; ZRANB1 (BioGRID) [PMID 35944360].